Su_var_3-9
Drosophila melanogaster, ChIP-Atlas target genes

Method: ChIP-seq peaks within 1 kb of the transcription start site, averaged over public experiments; at most 1,000 genes are listed

Genes ranked by mean peak score (1000):
ORY, CG1142, CG43711, CG46398, CG12581, CG9003, CG34228, alpha-Man-IIb, Duox, CG34299, CG31698, CG15404, CG4174, CG13380, ome, AttD, bnl, ATP8A, EcR, Orai, CG9331, pyd, Ubi-p63E, CG8490, Sema1a,
Tom, bin3, IntS6, Rtel1, emc, dve, ORMDL, MED1, Vps16A, TrpRS, Taf1, CG31223, Adss, Adsl, Cbl, CG30389, tea, CG1513, tio, CG6454, CG5746, CG14657, Pp2B-14D, Cpsf6, Cpr,
PolrMT, CG14339, CG10428, eIF3f1, Mrp4, CG2519, CG43175, Lrch, CLIP-190, mod, krz, shot, ergic53, gl, CG43192, meso18E, CG14326, CG14324, Thor, bru2, Set2, CG44403, CG1998, smash, ap,
Rgl, CG18011, Socs16D, Scr, TfAP-2, CG10492, CG8230, botv, CG15117, CG8343, CG18063, mbt, pdm3, Nadk1a, mor, Hel89B, CheA56a, CG30122, Capr, PAN3, CG32486, tna, grn, CG5853, CG13506,
JMJD7, CG10738, sut1, slv, jing, Rrp45, MFS3, CG4768, cdm, boca, Vps13, Rpe, Ppa, osa, l(3)neo38, dome, Ubqn, L, kibra, RpS28a, RpS11, Mgat2, H15, Axn, MFS14,
wda, Pex11c, CG14985, kek5, CG34021, CG11007, TAF1C-like, MESK2, CycA, CG31789, CG10413, fd96Cb, CG8306, CG14322, CG11030, Hr39, CG31626, gish, dib, PKD, apt, CG31493, CG17141, Baldspot, CG42788,
CG1764, CG1622, zfh2, CG5510, oc, Lmpt, CG12679, mlt, CG2656, CG14610, p24-1, CG31637, RpL24, wake, loco, His4:CG33909, His4:CG33905, His4:CG33903, His4:CG33901, His4:CG33889, His4:CG33887, His4:CG33885, His4:CG33883, His4:CG31611, CycT,
CG43131, pum, CG18596, Rab6, Phae1, DEF8, Ythdc1, Mob2, CG12010, Sfp26Ad, Hsp70Ba, Gpdh1, CG9175, CG12991, Ankle2, Pdp1, Pep, aux, CG31516, spict, Ero1L, CG5776, kek2, Tapdelta, CG3626,
dbr, Fen1, Dek, CtBP, CG8031, CG31342, CG11656, shd, Ptx1, wrm2, wrm1, polo, Acadvl, Uba2, Cds, Sec71, Boh2, Tdg, Pur-alpha, Parg, Mnt, CG9799, CG5532, CG11300, Tao,
MFS10, Dpit47, Cpsf160, Asx, Adf1, vimar, Df31, CG30156, CG17002, zf30C, His2B:CG33910, His2B:CG33902, His2B:CG17949, sgl, His3:CG33866, His3:CG33863, His3:CG33860, His3:CG33857, His3:CG33854, His3:CG33851, His3:CG33848, His3:CG33845, His3:CG33842, His3:CG33839, His3:CG33836,
His3:CG33833, His3:CG33830, His3:CG33827, His3:CG33824, His3:CG33821, His3:CG33818, His3:CG33815, His3:CG33812, His3:CG33809, His3:CG33806, His3:CG33803, His3:CG31613, Arp2, pdgy, CG33791, CG18170, CG12104, tacc, Oatp30B, wg, Phs, Hip14, PolD1, CG31522, Vha55,
Snx3, slou, eyg, Ttc7, Pde11, CG6761, CG16711, CG15160, tutl, in, Toll-9, CG33229, cyr, CG2116, ham, bchs, Hr96, EMC6, lace, Rnf146, CG9593, CG7650, CG2224, CDase, clu,
CG8441, CG31122, CG10864, ecd, CG13806, rno, mri, eIF1A, Vps39, Cdc23, CG31683, CG18858, vsg, SH3PX1, Gdi, CG33298, CG30195, CG2852, zpg, fz, dx, RpL7A, Rexo5, Best1, Sirt1,
DnaJ-H, CG7556, CG7453, CG30089, Set8, Rm62, mub, gb, Tpc1, Su(var)3-7, Ravus, CG5815, cad, scat, crc, Nplp4, Mondo, FucTB, CG4238, tara, spin, Clc, CG6951, CG3191, CG17233,
Mhcl, CG5273, Akt, unc-4, tsh, car, Grip84, CG9932, CG6420, CG14244, exex, dgt6, Vha100-1, ktub, Unc-115a, hdm, Ykt6, Shawn, CG10949, Arpc2, phtf, Gclm, CG17625, SKIP, Muc26B,
Fmr1, CG31687, Sec61alpha, Rac2, Daxx, Vta1, Tsp42Ea, CG7970, CG30159, CG10011, stwl, FBXO11, CG3919, CG5292, Ten-m, CG33230, CG13926, ABCB7, trn, pnr, TRAM, Fas3, CenG1A, emp, Trp1,
MED19, CG7430, CG3829, LanB2, pnt, Cul5, CG2218, CG15533, Bicra, CG11050, RhoGEF3, CG15629, Tob, PDZ-GEF, Or88a, Mat1, CG6424, CG46315, CG12402, EndoA, CG14292, l(2)34Fd, brk, RpL6, Rab14,
CG8155, CG13917, Arf6, cerv, CG7872, eIF2A, fsd, Rubicon, Pex13, Fnta, CG12024, pkaap, crp, Vhl, Src42A, Pgant1, Cpr47Eg, CG9067, Rcc1, CG8950, Mov10, omd, flfl, ssh, elm,
caps, U4-U6-60K, Sox21b, Nmnat, MED27, Fem-1, CG7564, CG6791, CG10600, Echs1, CG33502, CG32857, CG32500, Su(var)2-HP2, Sec61beta, CG11788, CG10444, RYBP, Crtc, CG9663, CG3277, CG10348, CG10098, Alh, sol,
peng, VhaPPA1-1, CG7518, CG44194, CG33116, CG17327, kon, hoip, Prat, Pka-C1, LRP1, His2B:CG33908, His2B:CG33906, His2B:CG33900, His2B:CG33888, His2B:CG33886, His2B:CG33884, His2B:CG33880, His2B:CG33878, His2B:CG33870, Chc, CG31038, CG14757, Aatf, puml,
cyst, TTLL12, Syt14, Sec22, Fbxl7, CG9795, drl, TBC1D5, SCAR, PIG-F, Lon, ATPsynG, ush, egg, MED7, Lcp9, Cap-H2, CG9304, CG3594, danr, Oatp74D, CG6333, ball, His2Av, His2A:CG33829,
His2A:CG33826, His2A:CG33823, His2A:CG33820, His2A:CG33817, His2A:CG33814, His2A:CG33808, His2A:CG31618, E(var)3-9, Doc3, CG11975, ro, T48, CG33170, CG33169, Sumo, eRF1, Tsp42Ee, Tsp42Ed, Rbbp5, Dmtn, CG7139, CG32280, Asciz, ben, Or67b,
Glo1, Cyp40, TppII, Pak, Optix, ND-MWFE, Moca-cyp, Gfat2, Fpps, CG7745, CG7394, RpL41, NaCP60E, Hr3, Hdc, Klp10A, Csp, CG11523, CDK2AP1, Ama, eRF3, D19B, CG43293, tup, WRNexo,
Nup43, Hmt-1, scf, lab, eIF4E6, Rcd5, Chsy, CG1951, CG12163, CG11593, bisc, ver, Gcn5, CG17698, smal, wds, Fbxl4, Dus2, CG13760, ast, S, ND-B14, Kank, yellow-f2, bab2,
Tasp1, CG7488, scro, dpy, bbg, SPoCk, Nf-YB, CG8468, CG7420, CG4610, CG43759, CG2100, CG1647, CG1523, CG1236, CG10462, Paip2, CtsB, amrt, lin-28, PI31, CG9630, CG11629, ADD1, side-IV,
p, Hsc70-5, Gyc76C, CG8547, CG8531, CG8036, CG42637, stmA, red, SC35, CG7379, CG12730, kel, bigmax, bbc, NSD, Hmu, BOD1, mmy, mav, Sur-8, Spag1, CG1637, tun, tai,
XRCC1, Pcyt1, CSN4, CG8726, CG8249, CG3309, CG32313, RpS26, Pect, Frl, CG16972, CG13484, tud, grau, Su(var)3-3, SpdS, Ppcs, Men-b, Calr, Cad99C, CG9346, CG6051, nemy, l(1)G0320, ash1,
Taf6, RpS28b, Pitslre, MFS15, CG4042, klar, for, eve, eIF5B, chm, armi, His2B:CG33904, His2B:CG33898, His2B:CG33896, His2B:CG33894, His2B:CG33892, His2B:CG33890, His2B:CG33868, CG5902, CG46463, CG3894, CG13603, CG12848, cert, Root,
CG6418, CG4615, CG33090, CG13605, Blos4, Ask1, robo2, Regnase-1, CG4612, CG31365, CG30015, Brca2, scrib, Nuak, Nf1, CG11034, CG10616, mib1, Nsf2, Itpr, His2A:CG33865, His2A:CG33862, His2A:CG33850, His2A:CG33847, His2A:CG33844,
His2A:CG33841, His2A:CG33838, His2A:CG33835, His2A:CG33832, Dscam1, CG7611, CG5953, jvl, bves, Stt3A, Nup50, IP3K1, Asap, rngo, Cdc50, unk, par-1, oys, mago, Tmtc3, COX7C, mRpL13, borr, Pino, Msp300,
Mps1, MFS16, Galk, Dr, Cerk, CG8405, CG7523, CG5068, CG34203, CG10602, caup, Osbp, Ir68a, CG9776, CG9467, CG8526, pnut, PAN2, Cdep, CG4619, Arglu1, VhaAC45RP, Datp, AIMP1, SCaMC,
scyl, neo, disco-r, Mnn1, CG7829, Tmem214, ttk, trh, salm, mthl14, Pih1D1, MRP, Gos28, E(bx), Cpsf73, kermit, ci, Tpst, RpL30, Rbfox1, Lpin, Lamp1, Kmn2, InR, GstS1,
Cdk2, CG7546, CG46311, CG2698, CG2017, Pvr, Gli, arr, sd, gem, elB, PhKgamma, CG46319, mura, msi, Sirt2, RnpS1, CG4360, CG31974, CG11454, Ip6k, rpr, ps, Pp1alpha-96A, Lac,
Indy, Drat, D, Cyt-b5, SerT, Ptp61F, PIG-Z, Nost, Dis3, Rrp5, CG45069, CG30065, 312, Sox102F, srl, mon2, MED22, Lztr1, Cad74A, CG8673, CG43867, CG14223, ksr, Pgant5, CG5828,
pigs, mam, Obp99a, HSPBAP1, CG43319, CG14722, CG14561, Blm, Acp98AB, hyd, Tbc1d8-9, CG32436, sowah, grh, fal, dikar, Uvrag, SoxN, Ptpmeg2, Pat1, Drep4, CG6891, Hsdl2, CG12883, olf413,
PpD3, Myd88, CG34409, CG32679, CG17841, CG12948, Atet, Aps, tub, Ubc10, MICU3, GlcT, DCTN3-p24, CG5033, CG2921, CD98hc, vig, fwd, Poxm, Pcl, Hsf, Fkbp12, AANATL4, wls, tweek,
rogdi, beta-PheRS, Smox, Rab26, Pc, Ndf, Glys, Cirl, Cad87A, CG8642, osi, CG31211, Adck5, retm, frj, RpL32, HmgZ, CG7943, Dpm3, CG10171, hry, gudu, Yif1, Sdc, Sara,
Nepl8, LPCAT, Ino80, Dlg5, CG6785, CG6770, CG6425, Aptx, CG5149, CG4970, CG3651, CG32971, CG3164, CG18507, stan, CG3625, ncm, lig, Zasp52, SLO2, Prx6c, CG17977, Elp6, l(2)gd1, bowl,
Tsp39D, Reps, Pop1, Mlc-c, Dic1, woc, not, comm2, bora, Sec23, RIOK2, MTA1-like, LTV1, GlnRS, CG7692, CG11257, jar, fidipidine, csul, RabGGTa, tmod, mRpL11, chk, Sym, Spec2,
Snx27, RpL13A, Madm, MED25, Lsm12a, HtrA2, Hs6st, Chrac-16, CG7492, CG45092, Dph4, garz, betaTub56D, Src64B, Setd3, Prosalpha5, Oda, Ntan1, HDAC1, CG8841, CG33453, tey, spg, Ptip, Ndfip
